protein kinase inhibitor activity
Dictyostelium discoideum, Gene Ontology annotations

Binds to and stops, prevents or reduces the activity of a protein kinase.

Identifier: GO:0004860
Parent terms: is a kinase inhibitor activity; is a protein kinase regulator activity
Child terms with annotated genes: protein serine/threonine kinase inhibitor activity (4)
Aspect: molecular function
Evidence codes: IBA biological aspect of ancestor; IMP mutant phenotype

Genes annotated directly (6):
- DDB_G0271728 (hypothetical protein): enables, IBA
- rasD (Ras GTPase): enables, IMP (has input erkB) PMID:9020088
- DDB_G0274505 (hypothetical protein): enables, IBA
- acbA (acyl-CoA binding protein): enables, IMP (has input dhkA) PMID:15897458
- gefA (Ras guanine nucleotide exchange factor): enables, IMP (has input erkB) PMID:9020088
- pkaC (PKA family protein kinase): enables, IMP (has input erkB; part of cellular response to cAMP) PMID:8670837

Further genes annotated to more specific terms (4):
DDB_G0282851 pdeD pdeE pkaR
